# EIF3B

Organism: Homo sapiens
Source: Enrichr library huMAP
Set type: proteins that physically interact with the named protein or belong to its complex
Resource: http://proteincomplexes.org/

Genes (15):
- RPLP0 (ribosomal protein lateral stalk subunit P0)
- RPL21 (ribosomal protein L21)
- HSP90AB1 (heat shock protein 90 alpha family class B member 1)
- RPS15A (ribosomal protein S15a)
- RPL13 (ribosomal protein L13)
- NPM3 (nucleophosmin/nucleoplasmin 3)
- RPL10 (ribosomal protein L10)
- EIF3D (eukaryotic translation initiation factor 3 subunit D)
- MTHFD1 (methylenetetrahydrofolate dehydrogenase, cyclohydrolase and formyltetrahydrofolate synthetase 1)
- RPLP2 (ribosomal protein lateral stalk subunit P2)
- RPL3 (ribosomal protein L3)
- RPL30 (ribosomal protein L30)
- RPS3A (ribosomal protein S3A)
- RPS8 (ribosomal protein S8)
- RPS13 (ribosomal protein S13)
